# normal siRNA loading onto RITS complex

Organism: Schizosaccharomyces pombe
Source: PomBase single-locus phenotype annotations

An RNA localization phenotype where the loading of siRNAs onto the RITs complex is normal (i.e. indistinguishable from wild type).

Genes whose perturbation gives this phenotype (1):
- clr4 (histone lysine H3-K9 methyltransferase (Suv39) Clr4): clr4-G486D (amino_acid_mutation, Not assayed or wild type, Other) PMID:15475954; clr4-W31G (amino_acid_mutation, Not assayed or wild type, Other) PMID:15475954

Identifier: FYPO:0008236
Parent terms: is a normal RNA localization to chromatin
